Organism: Homo sapiens
Source: Harmonizome dataset DisGeNET Gene-Phenotype Associations
Set type: phenotype
Association: gene-phenotype associations curated from genetic association studies
Measurement: genetic association by data aggregation from genome-wide association and other genetic association studies

Genes (75):
CRYAB, AR, CSHL1, PNN, SLC25A1, BMP2, PANK2, KCNK9, SPEG, RET, SDHA, MDH2, THAP1, MGME1, GTF2H5, VAMP1, SDHB, MPLKIP, SLC5A7, CHAT, TTN, RBPJ, AGRN, COQ2, GTF2E2,
TUBB3, TMEM127, CLIP2, DGUOK, FTL, SDHD, PRKRA, TWNK, FH, HSPG2, ELN, GTF2IRD1, COL13A1, KIF1B, MFN2, ERCC2, TBL2, TTR, INPP5K, RNF113A, LIMK1, MATR3, MYO9A, RFC2, MAX,
SDHAF2, MCL1, ERCC3, EDA, SLC25A11, DLST, SIL1, KMT2B, SYT2, SDHC, GTF2I, ABCB6, BAZ1B, ASAH1, CIZ1, BIN1, SLC18A3, SNAP25, FLNC, SMPX, TTC19, VHL, RYR1, POLG, TUBB4A

Gene set: Dysphonia
An impairment in the ability to produce voice sounds. (Human Phenotype Ontology, HP_0001618)
Link: https://www.disgenet.org/browser/0/1/0/C1527344
